Gene list: Unverricht-Lundborg disease
Species: Homo sapiens
Database: Enrichr library Rare Diseases AutoRIF ARCHS4 Predictions
Set type: genes associated with a disease
Resource: https://amp.pharm.mssm.edu/geneshot/

Genes (200):
EPB41L3, ABCD1, SDF4, RAB7B, CEBPB, FOLR2, MGAT1, CD14, FPR3, CAPG, SLC2A6, SIGLEC1, GRINA, METRNL, PI4K2A, CD4, EMILIN2, IRF5, PPARD, MINK1, NAPA, ARHGEF2, SLAMF7, RASSF4, CD81,
MMP19, SPHK1, CH507-9B2.1, GM2A, TNFRSF1B, KCNJ9, TMBIM1, CTSZ, TPPP, NPL, TREM2, FCGRT, CCRL2, PLD3, CREG1, LAMP1, MSC, ASPNAT, ACP5, RAB20, PDE4A, KIAA0513, CD68, LILRB4, TNIP1,
ARL8A, RAB35, CCR1, IGSF8, PIP5K1C, NFKB2, SRC, EHD1, MAPKAPK2, C1QA, NDRG2, SLCO2B1, CALM3, GAS7, LILRB2, PDXK, GRIN1, ENG, GRN, TRPM2, TPCN1, LYNX1, PFKFB3, RP11-295K3.1, ITPK1,
MAN2B1, NCS1, SLC43A2, LILRB5, RNASE1, SOD2, ARHGEF10L, CTSL, AGPAT3, CD40, DPP7, ICAM1, AMPD3, DNM1, CD163, ABR, FAIM2, FAM20C, TMEM127, CTSD, SPSB1, TOLLIP, DAGLA, RGL1, CMKLR1,
LAP3, FUCA1, SIRPA, IFI30, DNAJC5, KIAA0930, NFKBIE, CHMP4B, C1QC, SLC12A5, SBNO2, SQOR, NPC2, PLA2G7, LHFPL2, ARHGEF11, TRAF1, TYMP, VSIG4, OSCAR, CCL2, PIM3, GAK, TNS3, KCNK13,
TOM1, PLEKHO1, IFNGR2, HEXB, CAMTA2, ABHD12, KCNAB2, SLC15A3, RELB, NCDN, NUCB1, NINJ1, CYP27A1, CCR5, CD274, ADAP2, APOE, DRAM1, HMOX1, FLVCR2, ARHGAP31, MYO9B, LGMN, BCL3, ATP6V1B2,
TICAM1, NR1H3, ZFYVE28, WBP2, FTL, STAB1, LGALS9, RAPGEF1, PPP3R1, PLAUR, TPP1, PKD2L1, UNC93B1, ATP2B2, CLCN7, CSF1R, PHYHIP, GPR84, SEMA6B, MMP9, DNAJB2, DHX58, CTSB, TEF, PLEKHM2,
SPTBN4, DOCK4, GAA, C3AR1, USF2, ATXN7L3, PILRA, PSAP, ATP6V0C, PLEKHO2, ZC3H12A, FTH1, OGFR, TMEM51, IL1RN, RALGDS, AGAP3, RNF19B, SLC66A2, CLIP2, LGI3, CAMKK2, SLAMF8, DLG4, ACP2
